phosphatidylinositol 3-kinase complex, class III, type II
Bos taurus, Gene Ontology annotations

A class III phosphatidylinositol 3-kinase complex that is involved in vacuolar protein sorting (VPS) via endosomes. In budding yeast, this complex consists of Vps30p, Vps34p, Vps38 and Vps15p.

Identifier: GO:0034272
Parent terms: is a phosphatidylinositol 3-kinase complex, class III
Aspect: cellular component
Evidence codes: IBA biological aspect of ancestor

Genes annotated directly: part of, IBA (4):
BECN2, UVRAG, BECN1, PIK3C3
